# RDX

Organism: Homo sapiens
Source: miEAA, NPInter mature

microRNAs (133):
- hsa-miR-106a-3p
- hsa-miR-106b-3p
- hsa-miR-1179
- hsa-miR-1236-3p
- hsa-miR-1245a
- hsa-miR-1246
- hsa-miR-1252-5p
- hsa-miR-125b-2-3p
- hsa-miR-126-3p
- hsa-miR-128-3p
- hsa-miR-1283
- hsa-miR-1294
- hsa-miR-1303
- hsa-miR-130a-3p
- hsa-miR-132-3p
- hsa-miR-1323
- hsa-miR-1324
- hsa-miR-134-5p
- hsa-miR-135a-5p
- hsa-miR-135b-3p
- hsa-miR-136-3p
- hsa-miR-140-3p
- hsa-miR-143-3p
- hsa-miR-150-3p
- hsa-miR-155-3p
- hsa-miR-16-2-3p
- hsa-miR-17-3p
- hsa-miR-182-3p
- hsa-miR-183-3p
- hsa-miR-187-3p
- hsa-miR-18a-3p
- hsa-miR-1914-3p
- hsa-miR-195-3p
- hsa-miR-196a-3p
- hsa-miR-196b-3p
- hsa-miR-2052
- hsa-miR-2053
- hsa-miR-2054
- hsa-miR-21-3p
- hsa-miR-2115-3p
- hsa-miR-212-3p
- hsa-miR-216a-3p
- hsa-miR-216b-5p
- hsa-miR-223-3p
- hsa-miR-224-3p
- hsa-miR-2276-3p
- hsa-miR-24-1-5p
- hsa-miR-24-2-5p
- hsa-miR-302b-3p
- hsa-miR-3065-3p
- hsa-miR-3118
- hsa-miR-3121-3p
- hsa-miR-3128
- hsa-miR-3136-5p
- hsa-miR-3140-3p
- hsa-miR-3143
- hsa-miR-3144-3p
- hsa-miR-3145-3p
- hsa-miR-3146
- hsa-miR-3157-5p
- hsa-miR-3163
- hsa-miR-3180-3p
- hsa-miR-3199
- hsa-miR-32-3p
- hsa-miR-330-3p
- hsa-miR-331-3p
- hsa-miR-338-3p
- hsa-miR-33a-3p
- hsa-miR-346
- hsa-miR-362-3p
- hsa-miR-367-3p
- hsa-miR-379-3p
- hsa-miR-380-3p
- hsa-miR-383-5p
- hsa-miR-409-3p
- hsa-miR-411-3p
- hsa-miR-421
- hsa-miR-4255
- hsa-miR-4280
- hsa-miR-4288
- hsa-miR-4289
- hsa-miR-4291
- hsa-miR-4307
- hsa-miR-4318
- hsa-miR-4320
- hsa-miR-4458
- hsa-miR-4500
- hsa-miR-487b-3p
- hsa-miR-493-3p
- hsa-miR-497-3p
- hsa-miR-500a-3p
- hsa-miR-501-3p
- hsa-miR-508-3p
- hsa-miR-513a-3p
- hsa-miR-513b-5p
- hsa-miR-515-3p
- hsa-miR-519e-3p
- hsa-miR-520d-3p
- hsa-miR-522-3p
- hsa-miR-524-3p
- hsa-miR-545-3p
- hsa-miR-548l
- hsa-miR-548p
- hsa-miR-551b-3p
- hsa-miR-556-3p
- hsa-miR-562
- hsa-miR-570-3p
- hsa-miR-576-3p
- hsa-miR-577
- hsa-miR-578
- hsa-miR-583
- hsa-miR-584-5p
- hsa-miR-587
- hsa-miR-590-3p
- hsa-miR-603
- hsa-miR-624-3p
- hsa-miR-625-3p
- hsa-miR-632
- hsa-miR-633
- hsa-miR-634
- hsa-miR-641
- hsa-miR-654-3p
- hsa-miR-656-3p
- hsa-miR-660-5p
- hsa-miR-668-3p
- hsa-miR-6835-3p
- hsa-miR-7-1-3p
- hsa-miR-7-2-3p
- hsa-miR-892a
- hsa-miR-921
- hsa-miR-93-3p
- hsa-miR-943
- hsa-miR-98-5p
